Gene set: Mitochondrial LC-Fatty Acid Beta-Oxidation(Mus musculus)
Species: Mus musculus (genes given as human orthologs)
Database: Harmonizome dataset WikiPathways Pathways
Link: http://www.wikipathways.org/instance/WP401_r71751
Set type: pathway

Genes (16):
- ACADVL (acyl-CoA dehydrogenase very long chain)
- SLC25A20 (solute carrier family 25 member 20)
- CPT1A (carnitine palmitoyltransferase 1A)
- CPT2 (carnitine palmitoyltransferase 2)
- EHHADH (enoyl-CoA hydratase and 3-hydroxyacyl CoA dehydrogenase)
- ACSL4 (acyl-CoA synthetase long chain family member 4)
- ACADS (acyl-CoA dehydrogenase short chain)
- PECR (peroxisomal trans-2-enoyl-CoA reductase)
- ACSL3 (acyl-CoA synthetase long chain family member 3)
- ACADM (acyl-CoA dehydrogenase medium chain)
- SCP2 (sterol carrier protein 2)
- ACADL (acyl-CoA dehydrogenase long chain)
- ACSL1 (acyl-CoA synthetase long chain family member 1)
- HADHA (hydroxyacyl-CoA dehydrogenase trifunctional multienzyme complex subunit alpha)
- HADH (hydroxyacyl-CoA dehydrogenase)
- ECI1 (enoyl-CoA delta isomerase 1)
